GO term: cristae formation
Species: Aspergillus nidulans FGSC A4
Database: Gene Ontology annotations
Description: The assembly of cristae, the inwards folds of the inner mitochondrial membrane.
Identifier: GO:0042407
Parent terms: is a inner mitochondrial membrane organization
Aspect: biological process
Evidence codes: IBA biological aspect of ancestor; IEA electronic annotation

Genes annotated directly (4):
- ANIA_01347 (MICOS complex subunit Mic12 family protein): involved in, IEA
- mic60: involved in, IBA
- ANIA_01093 (dynamin-related GTPase MGM1): involved in, IEA
- ANIA_08179 (J domain-containing protein): involved in, IBA
